PMC6547541-13059 2019 1713 MOESM2 ESM.xlsx-Betw DN-Unnamed 36
Homo sapiens, Enrichr library Rummagene signatures

Study: PMC6547541
Set type: gene sets mined from supplementary tables of open-access papers
Resource: https://rummagene.com/

Labelled down (190):
HNRNPCL1, TAF11, IRF7, OTUD7B, GRIN2A, NME2, MAN2B1, SFRP5, MSX2, TGIF1, NCOA4, TRIM38, ZNF219, KARS1, TMEM203, IRAK1, HSF1, SLC9A1, MRTFA, MYO1C, LSM14A, RBM15B, MICAL2, GMCL2, PYHIN1,
MYD88, PIP4P2, PRLR, SNURF, RNF25, INPPL1, PTRH2, POLR2A, SPOP, MCM3, PRKRA, RAB6D, TICAM1, RBM14-RBM4, CAVIN1, SAP18, HNRNPC, IRF5, RNF144A, MMP11, JUN, PSMB10, TCIRG1, SIRT7, SNX6,
MECR, RAB2A, INSM1, PSMD2, HEYL, RUVBL2, NME2P1, PIGS, SKP1, E2F7, HMGA1, MAF1, SLC16A9, SEMA3E, HAMP, MUC1, NUCLEOLIN, SLC6A17, ZNF207, TRIM25, MED12, PLA2G10, HNRNPCL4, SUPT4H1, RBM39,
HNRNPCL2, EGLN2, XRCC6, SETD7, FKBP8, IFITM3, SMARCD1, NOTCH3, TRIM26, IFITM1, PRDM16, TADA3, RUNX1, SMO, NAA60, SSB, ZBTB45, TUBB4A, ERH, GATA2, NUP85, PIH1D1, SNCA, SZT2, PRKAR1A,
HSPA8, PTPN22, TP53INP2, MNDA, F2RL1, ENC1, HIRA, USP16, SSU72, ESRRA, SMARCB1, TAF6, PAWR, SOD2, TRIM32, NR5A2, TANK, YWHAQ, TM9SF1, HNRNPR, SMARCA4, PIWIL2, ETHE1, LMNA, MMP2,
RBM14, SMAD1, SAFB, SYT13, PSMD7, MED15, POLD1, SDF2, TCF3, PLCB4, LDHA, SRCAP, TAPBP, RAB11B, SFPQ, TRPV4, TTYH3, SRPK1, JUP, MED1, SNRPN, NEUROD1, ETS1, SNRNP70, PINK1,
LEPR, RAB6A, NME1-NME2, SCRT2, TRIM9, FHL3, GMCL1, SRSF9, SAV1, RHOG, ESRP2, HAP1, RELA, NPNT, MAP3K5, MATR3, WWC1, IGF2, HIF1A, KHSRP, WDR5, RAB27A, HNRNPAB, SMARCC1, NEK4,
NFKBIL1, ZC3H12A, GRB2, HMG20B, SYNPO, PBX1, YAP1, RAB6C, KCNH1, NR1H2, SLC22A16, RPS2, E2F3, PIM1, LAMA2
